Organism: Homo sapiens
Source: DoRothEA, low-confidence levels D and E
Confidence scale: A (highest, curated) to E (lowest, predicted from motifs or co-expression)

Confidence E, positive mode of regulation (1094):
SLC29A3 TM9SF4 DAGLB ZNF517 MCM3 PTPRF WDR83OS LBHD1 GAA SMPD2 CLPTM1L MCM7 SUMF2 TFAP4 NEIL1 MUS81 TOM1 KIFC2 SYMPK SNRNP200 ULK3 CASP2 LMNTD2 HTT VILL
TRPM4 DNASE2 TXN2 FHIP1B SEMA4G RBM10 MOGS AP5B1 NFYC ANKMY1 ZNF76 ADAM15 SLC24A1 SPOUT1 RINL THEM6 GATB WDR91 POLL CNDP2 RBM45 THTPA VAC14 DCAF11 PTPN23
NCAPD2 GLB1 SPG11 TMEM63A PLCB3 NPC2 PROCA1 TNFSF13 LTO1 IGSF8 AGFG2 SIGMAR1 CLCN7 SCAP MED16 NIPSNAP1 MFSD11 WDR54 PARP4 CTPS2 ARAP1 EMC10 PPP6R2 BRAT1 RFC5
L3MBTL1 ABHD11 ZMYM3 ACTMAP RBCK1 B9D1 SCNM1 AAAS MARK2 SLC38A6 CHST12 SLC25A11 SEPTIN8 SH2B1 ACIN1 SLC35D2 FARS2 BAG6 PGAP3 MAP2K7 CYB5R1 LHX4 TRIM62 CTDSP1 CCHCR1
KEAP1 MCOLN1 GCHFR IQCC RABL2B GSTK1 OSBPL7 TMEM175 APEX2 PIGB BBS1 SLC41A3 ZNF75D TRAIP G6PD CES3 TMEM39B PRR12 RHNO1 PNKP POC5 REEP6 CDIPT USP20 LRRC56
NMRAL1 FBXL19 CDK5RAP3 POLDIP3 LRCH4 BSDC1 MAN2B2 VIPAS39 TRIP4 EXOC7 CLN3 TMEM18 NUP210 RXRB PIGV TAPBP MAPK3 QRICH1 JADE2 SMUG1 LMF1 WDR90 WWP2 CHTF18 HEXA
UCP2 GORASP1 NELFE UPF1 YIPF3 RAD9A DCAF7 TPRN RER1 NAAA CLNS1A INTS9 HNRNPUL1 TP53 TMCO4 SAP130 CDK9 VOPP1 MTX1 PHF19 PIH1D1 PFAS TMEM101 DBNL CHTOP
POP5 CIZ1 SLC25A14 GLI4 WDR31 PRR14L ACAD10 PLD2 UBA7 ARSA AP1M1 ZFP64 CRTC1 NUMA1 RPGRIP1L DPP9 RUFY1 ZNF396 ANAPC5 USP4 PPP5C GHDC MMS22L CERS5 ERMP1
MRPL49 IP6K2 WDR59 POLE C1orf35 ARSD SLC16A8 HPS1 MR1 SZT2 MED24 ANO8 RABGGTA SRCAP ZMIZ2 PIGS RETREG2 TMEM8B DDR1 FDPS MAP3K12 ZNF408 SFI1 TRIM66 TRIM41
IDH3B FZR1 SPRYD4 CEP131 PRMT2 TEX264 TRMT2A CACNB3 RELL2 CSTPP1 AP4M1 PLD3 PLEKHA6 TEX9 SCAF1 SMARCD1 TIMELESS DHX16 NUP93 NVL CCDC24 SETDB1 CCDC22 GMPR2 C6orf136
DTNB FRAT1 DNMT3A ABR DOK1 PRMT7 KATNB1 ARL6IP6 ERI2 KIF12 TSPAN14 KCTD13 VMAC BSCL2 VARS2 SUPT20H RING1 EIF2D LMAN2 NRDE2 IRF5 DNMT3B NEK8 SCRIB RPAP1
NAA40 TYK2 PCED1A TAMM41 VPS26B GTF2F1 CHMP1A CHMP2A NIPAL2 SCIMP GPR107 APH1B ERP29 YIPF2 CTNS SF3B2 MPLKIP SLX4IP DFFB RANBP3 NFATC2IP LRRC27 NICN1 RNF43 ZNF3
STK16 TRMT2B ALDH3B1 RGL2 PDE6B COQ4 KLC4 TSC2 CDC23 ACSF3 RNF26 CAD HAUS5 TSNARE1 ADCK5 IFI27L1 AP3B2 MRI1 VPS16 POMT2 SLC35E2A OGFOD3 WRAP73 PRRT3 ADCY6
TELO2 ARHGAP33 SPHK2 RNF214 CYB5R5 SIRT5 NUDT16L1 GLYCTK LRFN3 MRPS27 DHDDS CYTH2 ANP32A CEP164 VPS41 WDR5B HMGN1 DNAJC17 RTL8A CORO1B SMPD3 MTG2 GLE1 CD4 BCL9
TPCN1 GGA3 SMG7 MCM3AP ARHGEF19 STK36 CNTROB ABHD12 NUDT18 COG7 NECAP2 GLB1L TYSND1 PSME3IP1 UBE4B SLC9A8 CNPPD1 BCKDHA RILPL2 TRIM17 LRRC14 COMMD4 COMMD5 NTHL1 PRPSAP2
NELFA INTS1 SH3GLB2 NIT1 HEXIM2 MCM5 STPG3 DNAL4 ISCA2 PARP3 FHOD1 TCP11L1 TRIM14 TMEM42 C21orf58 FBXO46 PPM1N ZNF500 COQ8B TAB1 BCL2L12 ARID1A ROGDI B3GNT9 RNF167
TCTA PARN NAGK STARD5 GRIPAP1 TMEM80 PLEKHG4 TRERF1 FANCG STARD3 ABHD14B RFX1 INTS3 ZSWIM8 PIGQ PYCARD SFXN2 EYA3 REPIN1 PAFAH1B3 IQSEC2 WRAP53 ARAF MPND RNF187
EFCAB11 PPP1R3E METTL25B ING5 AP2A2 XRCC1 EDC4 CHD8 GNPTG PRPF6 POLA1 DHRS1 DRC4 ERCC2 EXOC1 RMND5B UVSSA LDLRAP1 TPP1 UBTF INCENP OGFOD2 RNF40 MED12 AMBRA1
ZFP41 PPCDC WDR83 SLX4 LIG1 SNAPC4 FOXRED1 PPIL3 VSIG10 FOXRED2 IQCK NBEAL2 GSTA4 ARHGAP19 KNTC1 FUZ P4HTM HGS ACY1 STK25 NELFB TTC9C ZNF512B NCAPD3 MAN1B1
MBD6 DTYMK PPIL2 HDAC1 HNMT RPA1 CLK2 STIL TMEM179B CUL9 PYCR2 KIAA0319L BTBD2 PIGO PABPC1L MPV17 QTGAL IFT140 AKR7A2 SUGP1 ARFGAP2 D2HGDH DDX23 ZNF839 DMAP1
OS9 GTF3C5 TBC1D9B PAQR4 ZNF837 KDM2B QPCTL MED11 UBE3B ARHGEF18 GLMP SMARCAL1 DCAF15 GBA1 RARG CHST14 ATAT1 ABHD15 STAT6 NOTCH2 NCSTN SLC49A3 TESK2 APH1A FBH1
TBC1D17 C17orf75 ATP13A1 PAOX FCSK TTC12 MVB12A HPS4 COX15 DELE1 CARD9 NAGPA WDR6 ZNF384 AKT2 EIF2B1 DHTKD1 TMEM109 HMGCL COG8 TMEM254 PLCD1 IK GALNS SIX5
CNPY3 ZNF212 RFT1 TEPSIN RELCH UBXN11 SPNS1 LEKR1 CCAR2 BORCS6 TCTN2 PDZD11 HDAC3 SMARCC2 DEPDC5 MINDY1 RALY PORCN CTBP1 EXOC3 TOR3A DYNC2I2 MIEF2 TMCO6 SF3B4
SLC16A5 UNC45A ALDH16A1 PIAS3 CTSA CHID1 SKIC2 FASTK MKNK1 MEN1 LLGL2 MMS19 WDR24 MCM9 GRID2IP SNX15 TECPR1 SPACA9 TSLIG3C APOBEC3C COMMD9 POLR2G PGAP2 FBXL9P SCRN2
ERMARD C15orf40 ABHD4 TRAF7 PSAP FBXO41 SLC25A35 COQ10B PASK WDR81 ZNF707 TM7SF3 CDK5RAP2 ARSG DYRK1B CCDC97 ARHGAP1 RECQL5 ING4 ACAD9 CEP250 FAM110A NFRKB ZBTB22 AP1G2
ABHD16A GANAB POLM RBFA KYAT1 COMT ANAPC2 SLC44A2 TXNRD2 SLC35E3 CDK5 ZNF446 CYB561D2 ABAT ERCC3 TUBGCP2 PPP2R3B CD27 MOSPD3 DIDO1 FBXW9 MS4A4E NLRX1 MLST8 GPANK1
PIGC ZNF282 ASL CCS RIC8A SNX17 PEX11G PRKCZ MADCAM1 SPAG8 RPUSD3 SIPA1L3 PMS2 UNKL MZF1 FBXL8 TCF3 ALS2CL EHMT2 ELAC2 USP40 BRD3OS MUTYH LRRC45 RIPK3
RNF216 ATP9B EHMT1 CTSD MST1 MADD DPF2 RFXANK TMEM144 POLA2 MTMR14 SP1 UNK ERBB2 SLC33A2 DHX58 APEH CCDC77 MRPL53 KATNIP SGSH ARHGEF1 MAU2 VPS11 GALT
NEU1 TMEM218 PBX2 PRXL2B PLXNB2 PTCD3 LCMT1 PPIH ACCS LSM14B COPS7A DSN1 UBAP2 SLC16A13 RRP7A ASPM PPOX AMDHD2 RBM19 JOSD2 PLCB2 INO80E ACOT8 TMEM79 ABCC5
FKBP15 SLC36A1 TMPO PRPF31 SLC38A10 TADA3 CNOT3 TRIM11 VPS52 POLD1 SUFU ATP8B3 ATG7 PHC1 ATXN7L1 STK11IP VPS35L AP1B1 ZNF414 RNF123 ITPA RAB5B COQ5 PIGM TTC31
PTK7 CNOT10 ATG16L2 PAK4 ALG12 PROSER3 GGA1 TMEM127 RNF215 DRG2 DZANK1 DVL2 AIFM3 BRD9 FCHSD1 CXXC1 FN3KRP ALKBH6 SWSAP1 RNASEH2A LIMK1 ARHGEF11 NUP62 CCDC120 PI4KB
CDAN1 PCYOX1L MGST2 TMEM187 ZNF646 TMUB2 ARHGAP11B MYO9B ABCC10 PRPF40B PLA2G15 TUBGCP6 TCHP SNX12 TAF6L HCN3 DUSP28 NUDT5 FAM78A NADSYN1 SARS2 BPNT1 TBC1D22A CUL7 KCNJ5-AS1
TRRAP TECR FUT2 OGG1 VPS33B URM1 JRK HAUS4 IKBKE CNNM3 CPLANE2 AAMP TRAFD1 HECTD3 RHOF STAT2 G6PC3 TNRC18 RUSF1 IQCE ELP6 RANBP10 SLC68A1 ADA2 RCCD1
LPIN3 TAPBPL NISCH TMEM234 MINK1 PRR11 CEP72 NCDN IL10RA GTF3C2 ARRDC1 MKS1 TMEM131 OTUB1 MEAK7 SLC35E2B HARS2 FDXR SCPEP1 CCDC142 CC2D1B MAPKBP1 EFS JMJD7-PLA2G4B MCM2
PIGG SNRNP35 BRME1 XPC RECQL4 PTPN18 PPP2R5D COG4 TPGS2 FAM86B1 CC2D1A ANXA4 P2RX4 GPKOW MPPE1 TCEANC2 WDR73 SCAMP4 SHMT1 B3GALT4 AKR1A1 NPRL3 CLBA1 ERGIC3 MRPL43
ATP6AP1 NUDT1 SLC37A4 BORCS8 PPIP5K1 HACL2 CARD14 ATXN2L C2CD3 NUDT22 CMTR1 CATSPERG B4GALT7 ACAA1 WDR27 OTUD5 ZFYVE26 RGS14 GUSB TOR2A RNH1 GTPBP2 LETMD1 FAM120B NDOR1
PSD4 DCAKD MED25 CYB561A3 ZBTB48 DGCR2 MGME1 TMEM69 EDC3 GRN RABEP2 AGRN PRKCSH FGD2 BAX STXBP2 MTA3 SLC12A9 SEMA4A EPHX2 PEX26 VPS39 TARBP2 FAAP100 METTL27
LAMP1 RAB8A GPATCH8 RNPEP PTPRA SCAMP2 IRAK4 APBB3 DGKA APTX DNASE1L1 DALRD3 SPPL2B CES4A DCPS RAB40C MAEA CYBC1 C14orf93 RETREG3 ZNF497 ZDHHC24 LRRC61 HDAC6 TMEM94
GRTP1 RNF44 PHYKPL GEMIN8 H1-10 GMIP ADD1 MED29 PGLS APOBEC3F PAFAH2 XYLT2 ZNF599 NOSIP LCN12 TDP1 AP1S1 UBA1 SSH3 RBL1 KDM4A GIGYF1 CLCN2 RAD51D IVD
WHR1 EPHB6 ERV3-1 RSPH3 USP19 LSR CNPY2 WDR70 DEF8 PTPN6 ZDHHC12 RNF170 POLD4 CEP89 POP4 ZC3H4 FANCD2 SUOX TMEM53 MAP2K5 DIS3L2 PABIR2 PATZ1 ZFPL1 ARMC7
TRADD AP4B1 UNC93B1 TMEM44 WIPI2 MSH5 DCTN1 TMEM161A SLC37A2 CCDC61 EML2 MORN4 CLSTN1 CYP4F12 ARMH3 SMIM7 RABL2A REEP4 VRK3 DDX41 SHKBP1 TARS2 CREB3L4 PDCD6 MROH1
THADA CAPN1 TBC1D13 CCNDBP1 MANBA TKFC TONSL NAGA HFE NDUFV1 CABIN1 MTHFSD U2AF2 GPAA1 KRTCAP2 TRAPPC12 SDF4 SLC26A1 WASHC2C TMEM107 VAMP2 TCTN1 C2orf68 PLXNB1 DAXX
KIF22 MEA1 MAN2B1 ZNF740 AP2M1 SIDT2 IKBKB GPR108 AARS2 REX1BD PROM2 DGKQ TK2 CSK SLC35H1 AHCYL2 KAT5 PICK1 KDELR1 DDX56 ABCA2 RBM23 FAM3A BIN2 VMA22
RAB4B EPRS1 MPI TCP1 PYGB TRAPPC1 SLAMF8 STRIP1 ABTB1 ALOX12 ITFG2 ZFYVE19 GTPBP3 DNMT1 MORN1 AGPAT1 RPP25L LLGL1 ATPAF2

Transcription factor: ATF6B (activating transcription factor 6 beta)
